Chaffinch papillomavirus: curated Gene Ontology annotations
Source: UniProt-GOA
Evidence codes: ISS sequence or structural similarity

3'-5' DNA helicase activity (molecular function, GO:0043138)
- E1 (Replication protein E1): enables, ISS

ATP hydrolysis activity (molecular function, GO:0016887)
- E1: enables, ISS

host cell nucleus (cellular component, GO:0042025)
- E1: located in, ISS
